Disease: optic atrophy 15
Species: Homo sapiens
Database: GenCC gene-disease validity submissions
Identifier: MONDO:0957935

Genes (1):
- MCAT (malonyl-CoA-acyl carrier protein transacylase): limited (autosomal recessive, ClinGen) PMID:31915829 PMID:33918393; moderate (autosomal recessive, PanelApp Australia) PMID:31915829 PMID:33918393
